Set: host
Species: Homo sapiens
Database: Harmonizome dataset GeneRIF Biological Term Annotations
Description: Any organism in which another organism, especially a parasite or symbiont, spends part or all of its life cycle and from which it obtains nourishment and/or protection. (Gene Ontology, GO_0018995)
Set type: biological term
Association: gene-biological term associations from literature-supported statements describing functions of genes
Measurement: association by literature curation

Genes (749):
KRT8 XRCC1 SIRT1 PVR TLR9 CFB MAPK8 KIR2DS4 TNFRSF11A FASLG PRKCZ IL10RA CEACAM1 OLFM4 CLTC SERPIND1 TNFSF10 SELE CD36 VAV2 LAMA5 SEC61A1 TNFSF13B CDK9 RELA
AMOTL1 NRBP1 IFNA2 TYMP NEWENTRY SELL CFH NUP98 CD47 PI3 ICAM1 STING1 EGFL7 MAP2K2 BRD2 NEFL EP300 CASP8 ROCK2 CSNK2A1 ITGA2 KDM6A VTN CREB1 S1PR5
G6PD MIR3151 ATG14 C1QBP ERCC5 MAPK14 DUOX1 MIR132 CD46 MBL2 UBE2I IRF6 CD4 FOS PODXL ITGB2 JAK1 ANGPT2 CAPG CXCR5 PPARG MED8 SHANK3 MET EIF2S1
HAVCR2 TP53 TMPRSS11D APOBEC3D APOC3 NFAT5 LSR MARCHF7 SRPK1 CCL3L1 SFTPA1 DNM1 CFTR IFNGR1 NEDD8 BMP2 PPID IL12A GAPDH BECN1 ATP6V0C TRDMT1 HCFC1 DEFB103B IFNB1
LRP1 CDC25B FCGRT CTSL PROK1 CD5L DHX58 SAMHD1 CCNT1 VIM TLR4 RAB1A ADD1 EMP2 EGR2 PROM1 PTK2 MMP8 NOX1 HLA-A SLC1A5 CCNA2 CCND1 SP1 HACD3
NPC1L1 PI4KA MMP1 MMP7 GSTK1 TLR5 ABL1 IGF2R GSTM1 MS4A1 BRAF CES1 FCGR2A CCR8 IL7R CCR5 HAMP HIF1A SPDEF UGT2B17 JUN SFTPA2 INPPL1 PABPC1 HRAS
ELN DCAF8 SOCS1 APCS HDAC6 PLA2G2A KRT10 MSN GZMB EBI3 CD40LG PRF1 MIR145 CCR1 DEFA5 MMP2 BCL2 AADAT APOE APOBEC3F RHOA AFP SREBF2 CDKN2A SEC24C
NQO1 CREBBP FCN2 S1PR1 TLR2 MIR218-2 IRAK1 NOS3 WDR5 IL18 CCL3 WFDC2 DDR2 IKBKG THBD MBL1P SLC22A5 IL17A HSPB1 CDK2 ATXN1 APOBEC3G AIM2 SLC4A1 IL6R
PSMB8 IL1A SRC CTNNB1 GDF15 STAT3 AKT1 ANXA5 ITGA5 SLIT2 BCL2L1 RNASE3 ABCA1 IKBKE FCGR2B CSF2 PTEN HLA-DQB1 EIF4G1 TLR7 CD48 CCR2 CSK MEN1 CBLB
CD14 TBC1D20 UBAP2 MYD88 ABCE1 WT1 NAIP CYLD CHEK2 IL27 CD86 CRKL C3 CTSG CASP3 SERPINA1 APOBEC3A OIT3 MIR15A TMPRSS2 ZFP36 CXCR4 TGFBR2 KITLG CERT1
NLRP3 LAMTOR5 FADD RAE1 NOD1 FN1 C1QA CCL4 SLPI PSMC6 CLCN2 TMEM140 DDIT4 CCL2 IL23A XPC PSME3 BPI VDR HMOX1 CD55 TIMM17B MIR122 LCN2 SNW1
SREBF1 TLR3 PXDN S100A8 BPIFB1 SP100 CXCL9 EIF5B PLIN3 FOXP3 ZG16B PTPN1 HSP90AA1 TGFBR1 ERCC3 IRGM IFNG LY96 ATR CXCL12 CIDEB PDS5A PROKR1 TRIM56 BRD4
ANXA2 RAB6A SQSTM1 OGG1 HNRNPA1 RAB5A STAU2 CLEC7A PTP4A3 TNFRSF9 LGALS1 PARVB MAPT INS DNMT3A IPO5 TBP NUCLEOLIN MIR143 TNFSF13 TIMP1 KLF2 XDH TMX1 GADD45A
XRCC5 LDLR NFE2L2 MC1R CD274 PON2 ACTC1 LYZL2 PPIA FTH1 LBP MIR33B UBE2N RUNX1 SIRT2 SLC15A1 CAMLG MIR301B SCARB1 MX1 IL12B B2M GNAS NECTIN1 IL15
ADM MCL1 NOX4 DDX3X SLC6A3 ESR2 DEFA1 MIR30C1 CTTN PON1 TRD MMP9 F2RL2 PIK3CA AICDA IDO1 SLIT3 PIGR CYP3A4 MAPK1 KLRK1 IRF8 APOBEC3C SIVA1 POLR2K
PON3 NFKB1 AP2M1 UMOD CDKN1A DUOX2 IL21 ERBB2 SSB APOBEC3H CTSH LAMC2 LIMK1 CCR4 ORF1 PLA2G4A NLRC4 DNM2 TSG101 SIRPA FAS SEPTIN6 BTLA AGAP2 MIR106B
KMT2A CFHR1 IL4R PPIE IQGAP1 PTBP1 ILF3 OTUB1 HLA-G SLC7A5 CD8A PHB1 AGER SNX9 CEACAM6 KCNK3 GSTM3 TP53BP2 EPHA2 IFIH1 LPAR2 ATF6 IER3 HSP90B1 ARAP2
CRP ITGA3 ODC1 SYK PDCD1LG2 ATP1B1 ERCC2 ITGB1 IGFBP3 TRG HSPD1 OASL CD40 DDX6 IL4 HSPA5 CREB3 TMEM250 BIRC3 TXNRD1 HGS CAV1 MUC2 MIR211 LGALS9C
CYP3A5 CXCL8 TGFB1 CCL7 SNAI2 ITGB3 RIPK2 MEST PIN1 RNASEL DNMT1 DEFA3 IL2 PMP22 ROBO4 PRNP CSF1 WWP1 LTF BCL2L11 SLC29A1 LIN28A LYN BPIFA1 IRF5
VAPA IFI16 VBP1 OAS1 DEFB104A LPO ZC3H12D LAMA4 SOCS3 PARP1 CCR9 WNT11 NOS2 CRK MIF GCNT1 DEFB4A STAU1 ABCC1 TXN MIR190A NT5E PDCD1 PRTN3 RNF2
HLA-DPB1 MIR138-1 CYBB ARFGAP1 NKRF HLA-E FUBP1 PROCR EGF PHB2 MIR16-1 LDHA SPN STAT6 ITGAM TNFRSF6B TMPRSS11E BSG RNASE9 ZC3H12A RB1 CTSE FBXO22 SKP2 HGF
MIR7-1 DPP4 CXCL5 TICAM1 USP10 BAK1 ID1 CEACAM5 IL32 PROX1 MIR203A MIR25 TSPYL2 SKA2 TAB3 RARRES2 ACSL3 CASP12 TNF IL10 SCAMP3 NOD2 MIR217 MIRLET7I BAHD1
DMBT1 IRF1 RAD21 ATM RAC1 NLRP12 SERPINE1 PML PRKACA CDX2 RAB9A GNB3 CTCF IL1B IRF3 GNLY HLA-DRA MIR33A RNF125 TF P2RX7 MIR141 PLP2 MRC1 TMPRSS13
CXCR2 CDC42 GSK3B VEGFA EIF4E PPBP HLA-B SLC3A2 TREM1 SUMO2 NR2C2 MIR26A2 SUMO3 MIR26A1 CCL1 F2RL1 MAVS APOL1 POLR1H ADARB1 CCL5 MARCO CD81 SERPINB2 ERVK-7
FASN SPTA1 CLDN1 EGR1 DEFA1B IFN1@ STAT1 RIGI ABCA7 ALOX12 MIR130A HDGFL2 CAMP MPO KLF15 SFPQ MIR301A PRKRA LGALS3 PSIP1 FGF2 TAB2 MAP2K1 PI4KB EPB41
DICER1 SKP1 NLRP1 CLEC4M SPP1 ADAR H3-4 HNRNPU ILK MTHFR MIR200B IL3RA HMGB1 PLD1 CTSS RAB7A SLC2A1 IL12RB1 TLR8 IL1RAP PLAT TNFAIP3 IFNL3 ADRB2 AKR1B10
ITGAV KRT18 VTCN1 BCR EBAG9 CD1D CALR BST2 MAPK3 NOLC1 CD209 PDCD6IP IL6 GSK3A ZMAT3 MTOR ACBD3 FAM111A MEFV RAB11A PLD2 PRKCB ROCK1 PAIP2 SOD1
EGFR EIF4EBP1 EZH2 F3 IFNA1 CP MIR29A MCAM MIR200C MIR146A DGAT1 HNRNPD PRDX1 MUC1 BAG3 DEFB1 ZBP1 TNFRSF1A GZMM PLG TRADD FPR2 G3BP1 MPEG1 RANBP2
TBK1 KDM6B SRPK2 TIA1 RSAD2 BAALC SELPLG APOBEC3B TNFRSF14 RPS19 ITGA1 MYO9A PCBP1 SFTPD TMF1 KIR2DS3 IL22 CRISP3 PTPN6 PCSK7 CTLA4 CHUK HFE KLF6 MDK
EIF2AK2 PTGS2 VNN1 EIF4H BAD USP19 PRKCA TGFA ACKR1 DNAJB11 TREM2 CXCL10 MICA SRF CD1C MMP3 CEBPA MIR335 S100A9 CR1 MIR155 ITLN1 STAT2 TBX21
